Organism: Rattus norvegicus
Source: miEAA, GO Annotations indirect mature

microRNAs (12):
- rno-miR-138-5p
- rno-miR-542-3p
- rno-miR-24-3p
- rno-miR-206-3p
- rno-miR-221-3p
- rno-miR-29c-3p
- rno-miR-150-5p
- rno-miR-222-3p
- rno-miR-29b-3p
- rno-miR-29a-3p
- rno-miR-203a-3p
- rno-miR-10b-5p

microRNA set: positive regulation of protein-containing complex assembly (GO:0031334)
